Organism: Homo sapiens
Source: Gene Ontology annotations
Aspect: biological process
Evidence codes: IBA biological aspect of ancestor; IDA direct assay; IEA electronic annotation; IMP mutant phenotype; ISS sequence or structural similarity

Genes annotated directly (10):
- ADAM9 (ADAM metallopeptidase domain 9): involved in, IMP PMID:17018608
- CAT (catalase): involved in, IBA
- GPX1 (glutathione peroxidase 1): involved in, IMP PMID:12829378; IBA
- HBA1 (hemoglobin subunit alpha 1): involved in, IDA PMID:19740759
- HBB (hemoglobin subunit beta): involved in, IDA PMID:19740759
- HMOX1 (heme oxygenase 1): involved in, ISS
- HP (haptoglobin): involved in, IDA PMID:19740759
- PRDX3 (peroxiredoxin 3): involved in, IDA PMID:17893648
- SIRT1 (sirtuin 1): involved in, IDA PMID:19934257
- SOD1 (superoxide dismutase 1): involved in, ISS

Genes annotated directly: involved in, IEA (16):
MMP2, KCNA5, EEF2, SOD2, AREG, CASP3, CDK1, TXNIP, BAK1, DUSP1, CRYAB, PRKAA1, CAPN2, COL1A1, CRK, MT-ND5

Further genes annotated to more specific terms (56):
- ABL1 (ABL proto-oncogene 1, non-receptor tyrosine kinase)
- AIFM1 (apoptosis inducing factor mitochondria associated 1)
- ANKZF1 (ankyrin repeat and zinc finger peptidyl tRNA hydrolase 1)
- AQP1 (aquaporin 1 (Colton blood group))
- BECN1 (beclin 1)
- BNIP3 (BCL2 interacting protein 3)
- CBX8 (chromobox 8)
- CFL1 (cofilin 1)
- CYP1B1 (cytochrome P450 family 1 subfamily B member 1)
- ECT2 (epithelial cell transforming 2)
- EDN1 (endothelin 1)
- ERN1 (endoplasmic reticulum to nucleus signaling 1)
- FABP1 (fatty acid binding protein 1)
- FXN (frataxin)
- FYN (FYN proto-oncogene, Src family tyrosine kinase)
- HDAC6 (histone deacetylase 6)
- HSP90AA1 (heat shock protein 90 alpha family class A member 1)
- IL18BP (interleukin 18 binding protein)
- IL18RAP (interleukin 18 receptor accessory protein)
- IL6 (interleukin 6)
- KLF2 (KLF transcription factor 2)
- KLF4 (KLF transcription factor 4)
- LCN2 (lipocalin 2)
- MAP1LC3A (microtubule associated protein 1 light chain 3 alpha)
- MAP3K5 (mitogen-activated protein kinase kinase kinase 5)
- MAPK13 (mitogen-activated protein kinase 13)
- MAPK7 (mitogen-activated protein kinase 7)
- MDM2 (MDM2 proto-oncogene)
- MIR103A1 (microRNA 103a-1)
- MIR107 (microRNA 107)
- MYB (MYB proto-oncogene, transcription factor)
- NET1 (neuroepithelial cell transforming 1)
- NFE2L2 (NFE2 like bZIP transcription factor 2)
- NPPA (natriuretic peptide A)
- OSER1 (oxidative stress responsive serine rich 1)
- PARK7 (Parkinsonism associated deglycase)
- PCNA (proliferating cell nuclear antigen)
- PDGFD (platelet derived growth factor D)
- PLEKHA1 (pleckstrin homology domain containing A1)
- PPEF2 (protein phosphatase with EF-hand domain 2)
- PPIF (peptidylprolyl isomerase F)
- PPP5C (protein phosphatase 5 catalytic subunit)
- PRKCD (protein kinase C delta)
- RELA (RELA proto-oncogene, NF-kB subunit)
- RHOB (ras homolog family member B)
- RIPK1 (receptor interacting serine/threonine kinase 1)
- RIPK3 (receptor interacting serine/threonine kinase 3)
- RPS3 (ribosomal protein S3)
- SETX (senataxin)
- SIRPA (signal regulatory protein alpha)
- TNFAIP3 (TNF alpha induced protein 3)
- TOP2B (DNA topoisomerase II beta)
- TRPA1 (transient receptor potential cation channel subfamily A member 1)
- TRPM2 (transient receptor potential cation channel subfamily M member 2)
- TXN (thioredoxin)
- ZNF580 (zinc finger protein 580)

GO term: response to hydrogen peroxide
Any process that results in a change in state or activity of a cell or an organism (in terms of movement, secretion, enzyme production, gene expression, etc.) as a result of a hydrogen peroxide (H2O2) stimulus.
Identifier: GO:0042542
Parent terms: is a response to reactive oxygen species
Child terms with annotated genes: detoxification of hydrogen peroxide (3); cellular response to hydrogen peroxide (60)
